VCAP PROSTATE
Homo sapiens, Enrichr library Cancer Cell Line Encyclopedia

Set type: genes highly expressed in a cancer cell line relative to other lines
Resource: https://portals.broadinstitute.org/ccle/home

Genes (273):
ACACA, ACP3, ACSL3, ADAM7, ADRB1, AFF1, AGAP11, AKAP9, ALB, AMD1, APOD, APOF, APOH, AR, ARFGEF3, ARG2, ARHGAP19-SLIT1, ARHGAP28, ARHGAP6, ARHGEF26, ARHGEF26-AS1, ARHGEF38, ARHGEF7, ASZ1, ATP8B4,
B3GAT1, B3GAT1-DT, BAD, BBS4, BMPR1B, BMX, BPIFA4P, BRD8, C19orf48P, C5orf47, C8orf34, C9orf152, CAB39L, CACNA1B, CBR4, CCDC125, CCDC186, CCDC83, CCNO, CDH26, CDH7, CDK19, CDO1, CFAP69, CFAP70,
CLDN8, CNTN3, COLCA1, COLEC12, COX8A, CRISP3, CTNND2, CWH43, CXCL11, CYP4F8, DEFB132, DEGS2, DHRS7, DNAH5, DNAJC4, DNASE1, DNASE2B, ERG, ESRRA, FAM110B, FAM174B, FAM187B, FAM3B, FBXW11, FFAR2,
FKBP2, FOLH1, FRRS1L, FZD4, GATA2, GATD3, GHRHR, GJB1, GLYATL1, GNMT, GOSR1, GPR137, GPRIN2, GRIP2, GRPR, GUCA2A, GUCY1A1, HAO1, HOMER2, HOTTIP, HOXA11-AS, HOXA13, HOXB13, HPN, HSD17B6,
IGSF5, IL17RC, ING1, INSL6, ITM2A, KAT5, KCNJ3, KCNN2, KCNQ3, KLF3-AS1, KLK15, KLK2, KLK3, KLK4, LAMA3, LECT2, LGALS8-AS1, LGI1, LINC00161, LIX1, LOC100505760, LOC100505797, LOC100506013, LOC100506327, LOC100506409,
LOC100506428, LOC100507008, LOC100507043, LOC100507193, LOC100652860, LOC145837, LOC146336, LOC284578, LOC284998, LOC643837, LOC91450, LPL, LRATD1, LTN1, MAB21L3, MAML3, MARK2, MCCC2, MEN1, MESP1, MIR99AHG, MPC2, MRPL49, MYBPC1, MYH13,
MYRIP, NAA40, NAALAD2, NAALADL2, NAP1L2, NAPA, NAXD, NDUFS8, NETO1, NKX3-1, NOXRED1, NPY, OAZ3, ODAM, OTUB1, OVGP1, P2RY1, PART1, PATE2, PBLD, PCAT19, PDE9A, PIGP, PITPNA, PLA1A,
PLA2G4C, PLA2G7, PLPP1, PLPP5, PPFIA2, PRAC1, PRAC2, PTGFR, PWAR5, RAB11A, RAD23B, RAI2, RDH11, RERE, RFPL2, RFPL3, RFX6, RGS11, RLN1, RORB, RTN3, RWDD2A, SCAMP5, SCGB1D2, SCGN,
SEC22C, SERPINA7, SFTPA2, SI, SIM2, SKIC3, SLC17A4, SLC29A2, SLC30A4, SLC38A11, SLC39A6, SLC3A1, SLC44A4, SLC45A3, SLC60A1, SLC7A2, SLC9A2, SNCB, SNHG14, SPDEF, SPINDOC, SPOCK3, SPON2, SRC, SSX3,
ST7-AS2, STEAP2, STIP1, STX19, SUGT1P3, TBL1Y, TDRD1, TESK2, TGM4, TM7SF2, TMED6, TMEFF2, TMEM134, TMPRSS2, TP53INP1, TRIB1, TRIM36, TRMT112, TRPM8, TRPT1, TTR, TTTY14, UGT2B15, UGT2B4, VPS51,
WDR24, WNT2, YY2, ZBTB10, ZBTB12, ZBTB16, ZBTB7B, ZFY, ZNF226, ZNF233, ZNF350, ZNF385B, ZNF473CR, ZNF577, ZNF614, ZNF615, ZNF620, ZNF649, ZNF677, ZNF718, ZNF835, ZNF90, ZNHIT2
